Disease: connective tissue disease
Species: Rattus norvegicus
Database: Alliance of Genome Resources disease annotations
Description: A musculoskeletal system disease that affects tissues such as skin, tendons, and cartilage.
Identifier: DOID:65
Synonyms: connective tissue diseases; connective tissue disorder; disorder of connective tissue
Parent terms: is a musculoskeletal system disease; is a Skin and Connective Tissue Diseases
Child terms with annotated genes: cutaneous lupus erythematosus (11); arterial tortuosity syndrome (3); autoimmune disease of skin and connective tissue (155); BCARD syndrome (1); bone disease (1500); Stickler syndrome (6); congenital vertical talus (1); hyaline fibromatosis syndrome (1); dermatomyositis (44); Osteopoikilosis (2); cartilage disease (261); fibrodysplasia ossificans progressiva (8); rheumatic disease (407); synovitis (13); pseudoxanthoma elasticum (11); interstitial lung disease (271); mucinoses (19); cutis laxa (16); cellulitis (8); Noonan syndrome (29); dental pulp disease (10); lipodystrophy (31); bullous skin disease (70); collagen disease (198); Peyronie's disease (1); Connective Tissue Neoplasms (450); systemic lupus erythematosus (169); homocystinuria (12)
Further genes annotated only to more specific terms: 1929
Evidence codes: IEA electronic annotation

Associated genes (13):
- Eln (elastin): marker via orthology, IEA based on ELN (Hsa)
- Emilin1 (elastin microfibril interfacer 1): implicated via orthology, IEA based on EMILIN1 (Hsa)
- Ipo8 (importin 8): implicated via orthology, IEA based on IPO8 (Hsa)
- Ltf (lactotransferrin): marker via orthology, IEA based on LTF (Hsa)
- Piezo2 (piezo-type mechanosensitive ion channel component 2): implicated via orthology, IEA based on PIEZO2 (Hsa)
- Prkar1a (protein kinase cAMP-dependent type I regulatory subunit alpha): implicated via orthology, IEA based on PRKAR1A (Hsa)
- Snrpa (small nuclear ribonucleoprotein polypeptide A): implicated via orthology, IEA based on SNRPA (Hsa)
- Snrpa1 (small nuclear ribonucleoprotein polypeptide A'): implicated via orthology, IEA based on SNRPA1 (Hsa)
- Snrpb2 (small nuclear ribonucleoprotein polypeptide B2): implicated via orthology, IEA based on SNRPB2 (Hsa)
- Snrpc (small nuclear ribonucleoprotein polypeptide C): implicated via orthology, IEA based on SNRPC (Hsa)
- Snrpc-ps3 (small nuclear ribonucleoprotein polypeptide C, pseudogene 3): implicated via orthology, IEA based on SNRPC (Hsa)
- Snrpd1 (small nuclear ribonucleoprotein D1 polypeptide): implicated via orthology, IEA based on SNRPD1 (Hsa)
- Tgfb1 (transforming growth factor, beta 1): marker via orthology, IEA based on TGFB1 (Hsa)
